Organism: Homo sapiens
Source: Harmonizome dataset HMDB Metabolites of Enzymes
Set type: metabolite
Association: protein-metabolite associations by manual literature curation
Measurement: association by literature curation

Genes (39):
- B3GALT5 (beta-1,3-galactosyltransferase 5)
- B3GNT5 (UDP-GlcNAc:betaGal beta-1,3-N-acetylglucosaminyltransferase 5)
- CD1A (CD1a molecule)
- CD1B (CD1b molecule)
- CD1C (CD1c molecule)
- CD1D (CD1d molecule)
- CD1E (CD1e molecule)
- CPTP (ceramide-1-phosphate transfer protein)
- GBA2 (glucosylceramidase beta 2)
- GBGT1 (globoside alpha-1,3-N-acetylgalactosaminyltransferase 1 (FORS blood group))
- GLTP (glycolipid transfer protein)
- GLTPD2 (glycolipid transfer protein domain containing 2)
- GM2A (ganglioside GM2 activator)
- GPAA1 (glycosylphosphatidylinositol anchor attachment 1)
- LBP (lipopolysaccharide binding protein)
- NPC2 (NPC intracellular cholesterol transporter 2)
- PIGA (phosphatidylinositol glycan anchor biosynthesis class A)
- PIGB (phosphatidylinositol glycan anchor biosynthesis class B)
- PIGC (phosphatidylinositol glycan anchor biosynthesis class C)
- PIGF (phosphatidylinositol glycan anchor biosynthesis class F)
- PIGG (phosphatidylinositol glycan anchor biosynthesis class G (EMM blood group))
- PIGH (phosphatidylinositol glycan anchor biosynthesis class H)
- PIGK (phosphatidylinositol glycan anchor biosynthesis class K)
- PIGL (phosphatidylinositol glycan anchor biosynthesis class L)
- PIGM (phosphatidylinositol glycan anchor biosynthesis class M)
- PIGN (phosphatidylinositol glycan anchor biosynthesis class N)
- PIGO (phosphatidylinositol glycan anchor biosynthesis class O)
- PIGP (phosphatidylinositol glycan anchor biosynthesis class P)
- PIGQ (phosphatidylinositol glycan anchor biosynthesis class Q)
- PIGS (phosphatidylinositol glycan anchor biosynthesis class S)
- PIGT (phosphatidylinositol glycan anchor biosynthesis class T)
- PIGU (phosphatidylinositol glycan anchor biosynthesis class U)
- PIGV (phosphatidylinositol glycan anchor biosynthesis class V)
- PIGW (phosphatidylinositol glycan anchor biosynthesis class W)
- PIGX (phosphatidylinositol glycan anchor biosynthesis class X)
- PIGY (phosphatidylinositol glycan anchor biosynthesis class Y)
- PIGZ (phosphatidylinositol glycan anchor biosynthesis class Z (Gwada blood group))
- PLEKHA8 (pleckstrin homology domain containing A8)
- PLEKHA8P1 (pleckstrin homology domain containing A8 pseudogene 1)

Set: Ganglioside GT1c (d18:1/18:1(11Z))
Link: http://www.hmdb.ca/metabolites/HMDB12011
